enhanced skeletal muscle regeneration
Mus musculus, Mouse Genome Informatics, Mammalian Phenotype annotations of single-gene genotypes

increase in the renewal, repair, and/or regrowth of skeletal muscle tissue following injury or disease

Identifier: MP:0031318
Synonyms: improved skeletal muscle regeneration; increased skeletal muscle regeneration
Parent terms: is a enhanced muscle regeneration; is a abnormal skeletal muscle regeneration

Genes whose perturbation gives this phenotype (14):
- Asnsd1 (asparagine synthetase domain containing 1): Asnsd1<Gt(OST460318)Lex>/Asnsd1<Gt(OST460318)Lex> PMID:32638637
- Capn6 (calpain 6): Capn6<tm1Hiso>/Capn6<tm1Hiso> PMID:23935533
- Cd163 (CD163 antigen): Cd163<tm1(KOMP)Vlcg>/Cd163<tm1(KOMP)Vlcg> PMID:26242746
- Col15a1 (collagen, type XV, alpha 1): Col15a1<tm1Pih>/Col15a1<tm1Pih> PMID:11158616
- Creb1 (cAMP responsive element binding protein 1): Creb1<tm1.1Berd>/Creb1<tm1.1Berd> PMID:21931825
- Dmpk (dystrophia myotonica-protein kinase): Dmpk<tm1Rdd>/Dmpk<tm1Rdd> PMID:8673132; Dmpk<tm1Rdd>/Dmpk<+> PMID:8673132
- Elmo2 (engulfment and cell motility 2): Elmo2<tm2.1Jfco>/Elmo2<tm2.1Jfco> PMID:36400788
- Gjd4 (gap junction protein, delta 4): Gjd4<tm1.1Malt>/Gjd4<tm1.1Malt> PMID:21272575
- Gt(ROSA)26Sor (gene trap ROSA 26, Philippe Soriano): Gt(ROSA)26Sor<tm407(H1/tetO-RNAi:Large)Arte>/Gt(ROSA)26Sor<+> PMID:24132234
- Lama2 (laminin, alpha 2): Lama2<dy-7J>/Lama2<dy-7J> PMID:18430779; Lama2<dy-2J>/Lama2<dy-2J> PMID:18430779
- Myoz1 (myozenin 1): Myoz1<tm1Eno>/Myoz1<tm1Eno> PMID:18846255
- Pfkm (phosphofructokinase, muscle): Pfkm<tm1Fbos>/Pfkm<tm1Fbos> PMID:19696889
- Stim1 (stromal interaction molecule 1): Stim1<tm3Ics>/Stim1<+> PMID:34359900
- Tmem182 (transmembrane protein 182): Tmem182<em1Cya>/Tmem182<em1Cya> PMID:34427057
